# helicobacter infections; peptic ulcer

Organism: Homo sapiens
Source: Harmonizome dataset GAD Gene-Disease Associations
Set type: disease
Association: gene-disease associations curated from genetic association studies
Measurement: genetic association by data aggregation from genome-wide association and other genetic association studies

disease cluster belonging to disease group infection (Genetic Association Database)

Genes (12):
ABCB1, CXCL8, CYBA, CYP2C19, HLA-DQB1, HLA-DRB1, IL10, IL13, IL1B, IL2, IL4, TNF
